Organism: Mus musculus
Source: Mouse Genome Informatics, Mammalian Phenotype annotations of single-gene genotypes

Genes whose perturbation gives this phenotype (25):
- Gpsm2 (G-protein signalling modulator 2 (AGS3-like, C. elegans)): Gpsm2<tm1.2Fuma>/Gpsm2<tm1.2Fuma> PMID:26662512
- Bbs1 (Bardet-Biedl syndrome 1): Bbs1<Gt1Nk>/Bbs1<Gt1Nk> PMID:16170314
- Bbs4 (Bardet-Biedl syndrome 4): Bbs4<Gt1Nk>/Bbs4<Gt1Nk> PMID:16170314
- Celsr1 (cadherin, EGF LAG seven-pass G-type receptor 1): Celsr1<Crsh>/Celsr1<Crsh> PMID:12842012; Celsr1<Crsh>/Celsr1<+> PMID:12842012; Celsr1<Scy>/Celsr1<+> PMID:12842012; 1 more
- Mkks (McKusick-Kaufman syndrome): Mkks<Gt(OST367255)Lex>/Mkks<Gt(OST367255)Lex> PMID:16170314
- Usp53 (ubiquitin specific peptidase 53): Usp53<mbo>/Usp53<mbo> PMID:26609154
- Pou1f1 (POU domain, class 1, transcription factor 1): Pou1f1<dw>/Pou1f1<dw> PMID:19176829
- Ptk7 (PTK7 protein tyrosine kinase 7): Ptk7<Gt(Betageo)1Matl>/Ptk7<Gt(Betageo)1Matl> PMID:15229603; Ptk7<chz>/Ptk7<chz> PMID:20704721
- Fat4 (FAT atypical cadherin 4): Fat4<tm1.1Hmc>/Fat4<tm1.1Hmc> PMID:21303848
- Sec24b (SEC24 homolog B, COPII coat complex component): Sec24b<Y613X>/Sec24b<Y613X> PMID:19966784; Sec24b<krb>/Sec24b<krb> PMID:20215345
- Grxcr2 (glutaredoxin, cysteine rich 2): Grxcr2<tm1Dck>/Grxcr2<tm1Dck> PMID:30157177
- Nr2f1 (nuclear receptor subfamily 2, group F, member 1): Nr2f1<tm1Mjts>/Nr2f1<tm1Mjts> PMID:16914494
- Adgrv1 (adhesion G protein-coupled receptor V1): Adgrv1<tm1Pwh>/Adgrv1<tm1Pwh> PMID:16775142; Adgrv1<rueda>/Adgrv1<rueda> PMID:17329413
- Vangl2 (VANGL planar cell polarity 2): Vangl2<Lp>/Vangl2<Lp> PMID:16116426; Vangl2<Lp>/Vangl2<ska17> PMID:21404367; Vangl2<tm1.2Mdea>/Vangl2<tm1.2Mdea> PMID:22363783; 1 more
- Ripor2 (RHO family interacting cell polarization regulator 2): Ripor2<tm1(KOMP)Vlcg>/Ripor2<tm1(KOMP)Vlcg> PMID:27269051
- Pcdh15 (protocadherin 15): Pcdh15<av-6J>/Pcdh15<av-6J> PMID:16887306; Pcdh15<av-2J>/Pcdh15<av-2J> PMID:11124469; Pcdh15<tm2.1Mll>/Pcdh15<tm2.1Mll> PMID:21427143
- Ush1c (USH1 protein network component harmonin): Ush1c<tm1Xzl>/Ush1c<tm1Xzl> PMID:20211154
- Lrp6 (low density lipoprotein receptor-related protein 6): Lrp6<skax26>/Lrp6<skax26> PMID:24203697
- Mks1 (MKS transition zone complex subunit 1): Mks1<hlb614>/Mks1<hlb614> PMID:21045211
- Cobl (cordon-bleu WH2 repeat): Cobl<tm1.1Bqu>/Cobl<tm1.1Bqu> PMID:30157434
- m12Anu: m12Anu/m12Anu PMID:24086324
- Myo7a (myosin VIIA): Myo7a<dmbo2>/Myo7a<dmbo2> PMID:23251483
- Cdh23 (cadherin related 23 (otocadherin)): Cdh23<v-bus>/Cdh23<v-bus> PMID:8790740
- Myo6 (myosin VI): Myo6<chl>/Myo6<chl> PMID:23485424
- Clrn1 (clarin 1): Clrn1<tm1.1Kuna>/Clrn1<tm1.1Kuna> PMID:19414487

Phenotype: abnormal orientation of outer hair cell stereociliary bundles
misorientation or rotation of outer hair cell (OHC) stereociliary bundles, resulting in defective planar cell polarity of the inner ear sensory epithelium
Identifier: MP:0004491
Parent terms: is a abnormal orientation of cochlear hair cell stereociliary bundles; is a abnormal outer hair cell stereociliary bundle morphology
